Organism: Homo sapiens
Source: Harmonizome dataset CTD Gene-Disease Associations
Set type: disease
Association: gene-disease associations by manual literature curation
Measurement: association by literature curation

Genes (22):
- PLAT (plasminogen activator, tissue type)
- VWF (von Willebrand factor)
- SERPINC1 (serpin family C member 1)
- PROC (protein C, inactivator of coagulation factors Va and VIIIa)
- ABCB1 (ATP binding cassette subfamily B member 1)
- DUSP1 (dual specificity phosphatase 1)
- CAT (catalase)
- TNF (tumor necrosis factor)
- AKT1 (AKT serine/threonine kinase 1)
- F2 (coagulation factor II, thrombin)
- CASP3 (caspase 3)
- BAX (BCL2 associated X, apoptosis regulator)
- JUN (Jun proto-oncogene, AP-1 transcription factor subunit)
- IL4 (interleukin 4)
- F2R (coagulation factor II thrombin receptor)
- IFNG (interferon gamma)
- BCL2 (BCL2 apoptosis regulator)
- JUND (JunD proto-oncogene, AP-1 transcription factor subunit)
- CYP3A4 (cytochrome P450 family 3 subfamily A member 4)
- FOS (Fos proto-oncogene, AP-1 transcription factor subunit)
- CYP2C9 (cytochrome P450 family 2 subfamily C member 9)
- CXCL8 (C-X-C motif chemokine ligand 8)

Set: Intracranial Thrombosis
Link: http://ctdbase.org/detail.go?type=disease&acc=MESH:D020767
